regulation of actin filament-based process
Gallus gallus, Gene Ontology annotations

Any process that modulates the frequency, rate or extent of any cellular process that depends upon or alters the actin cytoskeleton.

Identifier: GO:0032970
Parent terms: is a regulation of cellular process
Regulates: regulates actin filament-based process
Child terms with annotated genes: regulation of actin cytoskeleton organization (199); regulation of actin filament-based movement (20); regulation of actin filament severing (1)
Aspect: biological process
Evidence codes: IBA biological aspect of ancestor

Genes annotated directly (1):
- ABRACL (ABRA C-terminal like): involved in, IBA

Further genes annotated to more specific terms (219):
A0A8V0YDX3, A0A8V0ZUU8, A0A8V1AFM6, A0A8V1AH72, ABITRAM, ABL1, ACTN2, ADD1, ADD2, ADD3, AKAP9, ANK2, AP1AR, APOA1, ARAP2, ARAP3, ARF6, ARFGEF1, ARFIP1, ARFIP2, ARHGAP17, ARHGAP18, ARHGAP28, ARHGAP44, ARHGAP6,
ARHGEF10, ARHGEF10L, ARHGEF16, ARHGEF18, ARHGEF26, ARHGEF5, ARPC5, ARPC5L, ASAP3, BAG4, BAIAP2, BAIAP2L1, BAIAP2L2, BMP10, BST1, C15orf62, C9orf72, CACNA1C, CAPG, CAPZA1, CAPZA2, CAPZA3, CAPZB, CARMIL1, CAV1,
CAV3, CCDC88A, CDC42, CDC42EP1, CDC42EP2, CDC42EP3, CDC42EP4, CDK10, CGNL1, CIT, CORO1B, CRACD, CRK, CSF1R, CTNNA2, CTNNA3, CTTN, CYFIP1, CYFIP2, CYRIA, DBN1, DBNL, DIXDC1, DLC1, DLG1,
DMTN, DSG2, DSP, ECT2, EFNA5, EPHA1, EPHA3, EVL, FAM107A, FAM49B, FCHSD1, FCHSD2, FER, FERMT2, FGF13, FHOD1, FHOD3, FLII, FNBP1L, GBA2, GJA5, GMFB, GPR65, GSN, HAX1,
HCK, HCLS1, HCN4, HIP1R, HRAS, HSPB1, INPP5K, IQGAP2, ITGB1BP1, ITGB3, JUP, KANK1, KANK3, KANK4, LATS1, LIMA1, LIMK1, LMOD1, LMOD2, LMOD3, LOC107056274, LOC107056280, LOC419677, MLST8, MTOR,
MTPN, MYBPC3, MYH9, MYL1, MYLK, MYLK2, MYO3A, MYO3AL, MYO3B, MYOC, NAA20, NCK1, NCKAP1, NCKAP1L, NF2, NGEF, NRP1, PAK1, PAK2, PAK3, PARK2, PDGFRB, PDXP, PFN2, PFN3,
PHLDB2, PICK1, PIK3R1, PKP2, PLEK, PLEKHH2, PLN, PPM1E, PPM1F, PRKCE, PROX1, PTK2B, RAB40B, RAC1, RAC2, RALA, RAPGEF3, RGCC, RHOA, RHOBTB1, RHOC, RHOD, RHOG2, RHPN1, RHPN2,
RLTPR, RND2, RND3, ROCK2, RYR2, SCIN, SERPINF2, SH3BP1, SH3PXD2B, SIGLEC15, SLIT2, SPTB, SPTBN1, SPTBN2, SSH1, SSH2, SSH3, STC1, SVIL, SWAP70, SYNPO, SYNPO2, SYNPO2L, TENM1, TESK1,
TGFB2, TGFB3, TGFBR2, TMOD1, TMOD2, TMOD3, TMOD4, TRPM2, TWF1, TWF2, VASP, VIL1, VILL, WASF2, WASF3, WASF3L, WASHC5, WDR63, WHAMM
